microRNA set: response to temperature stimulus (GO:0009266)
Species: Homo sapiens
Database: miEAA, GO Annotations indirect mature

microRNAs (204):
hsa-let-7a-5p, hsa-let-7b-5p, hsa-let-7c-5p, hsa-let-7d-5p, hsa-let-7e-5p, hsa-let-7f-5p, hsa-let-7g-5p, hsa-let-7i-5p, hsa-miR-106b-5p, hsa-miR-1207-5p, hsa-miR-1224-3p, hsa-miR-124-3p, hsa-miR-1245a, hsa-miR-125a-3p, hsa-miR-1266-5p, hsa-miR-1268a, hsa-miR-1268b, hsa-miR-1277-5p, hsa-miR-130b-3p, hsa-miR-1324, hsa-miR-138-2-3p, hsa-miR-141-3p, hsa-miR-141-5p, hsa-miR-150-5p, hsa-miR-182-5p,
hsa-miR-186-3p, hsa-miR-190a-3p, hsa-miR-192-3p, hsa-miR-193b-5p, hsa-miR-197-3p, hsa-miR-200a-3p, hsa-miR-202-5p, hsa-miR-203a-3p, hsa-miR-203a-5p, hsa-miR-205-3p, hsa-miR-2054, hsa-miR-20b-3p, hsa-miR-2114-5p, hsa-miR-214-5p, hsa-miR-221-5p, hsa-miR-223-3p, hsa-miR-223-5p, hsa-miR-24-3p, hsa-miR-2682-3p, hsa-miR-26b-5p, hsa-miR-296-3p, hsa-miR-297, hsa-miR-3127-5p, hsa-miR-3128, hsa-miR-3136-5p,
hsa-miR-3163, hsa-miR-3170, hsa-miR-3186-3p, hsa-miR-3194-5p, hsa-miR-335-5p, hsa-miR-337-3p, hsa-miR-338-5p, hsa-miR-34a-5p, hsa-miR-34c-5p, hsa-miR-3529-5p, hsa-miR-3606-5p, hsa-miR-3662, hsa-miR-3664-3p, hsa-miR-3665, hsa-miR-3674, hsa-miR-3692-3p, hsa-miR-371a-5p, hsa-miR-371b-5p, hsa-miR-373-5p, hsa-miR-379-5p, hsa-miR-382-5p, hsa-miR-383-3p, hsa-miR-3918, hsa-miR-3924, hsa-miR-3934-5p,
hsa-miR-410-3p, hsa-miR-4251, hsa-miR-4256, hsa-miR-4282, hsa-miR-4284, hsa-miR-4328, hsa-miR-433-5p, hsa-miR-4433a-3p, hsa-miR-4433b-3p, hsa-miR-4436b-3p, hsa-miR-4439, hsa-miR-4451, hsa-miR-4458, hsa-miR-4462, hsa-miR-4464, hsa-miR-449a, hsa-miR-449b-5p, hsa-miR-4500, hsa-miR-4508, hsa-miR-4518, hsa-miR-4524b-3p, hsa-miR-455-5p, hsa-miR-4632-5p, hsa-miR-4650-3p, hsa-miR-4666a-5p,
hsa-miR-4668-5p, hsa-miR-4683, hsa-miR-4695-5p, hsa-miR-4698, hsa-miR-4720-5p, hsa-miR-4722-5p, hsa-miR-4731-3p, hsa-miR-4732-5p, hsa-miR-4748, hsa-miR-4753-5p, hsa-miR-4763-3p, hsa-miR-4767, hsa-miR-4768-3p, hsa-miR-4777-5p, hsa-miR-4793-5p, hsa-miR-4794, hsa-miR-4799-3p, hsa-miR-4801, hsa-miR-494-3p, hsa-miR-495-5p, hsa-miR-5002-3p, hsa-miR-5011-5p, hsa-miR-5087, hsa-miR-5088-5p, hsa-miR-5092,
hsa-miR-511-3p, hsa-miR-5189-3p, hsa-miR-518d-5p, hsa-miR-518e-5p, hsa-miR-518f-5p, hsa-miR-519a-5p, hsa-miR-519b-5p, hsa-miR-519c-5p, hsa-miR-520c-5p, hsa-miR-522-5p, hsa-miR-523-5p, hsa-miR-526a-5p, hsa-miR-539-5p, hsa-miR-548aa, hsa-miR-548ap-3p, hsa-miR-548as-3p, hsa-miR-548at-3p, hsa-miR-548at-5p, hsa-miR-548au-3p, hsa-miR-548ay-3p, hsa-miR-548p, hsa-miR-548t-3p, hsa-miR-5580-3p, hsa-miR-5588-3p, hsa-miR-5588-5p,
hsa-miR-564, hsa-miR-567, hsa-miR-5690, hsa-miR-582-5p, hsa-miR-583, hsa-miR-6078, hsa-miR-6083, hsa-miR-6089, hsa-miR-6132, hsa-miR-616-5p, hsa-miR-627-3p, hsa-miR-640, hsa-miR-6499-5p, hsa-miR-6501-5p, hsa-miR-6502-3p, hsa-miR-6504-3p, hsa-miR-6505-5p, hsa-miR-6508-5p, hsa-miR-657, hsa-miR-664a-5p, hsa-miR-665, hsa-miR-6721-5p, hsa-miR-6735-5p, hsa-miR-6778-3p, hsa-miR-6781-3p,
hsa-miR-6794-3p, hsa-miR-6801-5p, hsa-miR-6819-3p, hsa-miR-6821-5p, hsa-miR-6832-5p, hsa-miR-6836-5p, hsa-miR-6841-5p, hsa-miR-6855-5p, hsa-miR-6867-5p, hsa-miR-6868-5p, hsa-miR-6877-3p, hsa-miR-6879-5p, hsa-miR-6888-5p, hsa-miR-6890-3p, hsa-miR-6890-5p, hsa-miR-760, hsa-miR-764, hsa-miR-7843-5p, hsa-miR-7977, hsa-miR-8062, hsa-miR-8063, hsa-miR-8067, hsa-miR-8068, hsa-miR-8073, hsa-miR-8079,
hsa-miR-921, hsa-miR-935, hsa-miR-943, hsa-miR-98-5p
